Organism: Homo sapiens
Source: miEAA, NPInter mature

microRNAs (21):
hsa-miR-138-2-3p, hsa-miR-151a-3p, hsa-miR-151b, hsa-miR-184, hsa-miR-212-5p, hsa-miR-214-5p, hsa-miR-216a-3p, hsa-miR-27b-3p, hsa-miR-335-3p, hsa-miR-3681-3p, hsa-miR-378a-5p, hsa-miR-378b, hsa-miR-378c, hsa-miR-378d, hsa-miR-378e, hsa-miR-378f, hsa-miR-378h, hsa-miR-378i, hsa-miR-422a, hsa-miR-423-5p, hsa-miR-491-3p

microRNA set: NONHSAG026526
